# pattern specification process

Organism: Canis lupus familiaris
Source: Gene Ontology annotations
Aspect: biological process
Evidence codes: IBA biological aspect of ancestor; IEA electronic annotation

Any developmental process that results in the creation of defined areas or spaces within an organism to which cells respond and eventually are instructed to differentiate.

Genes annotated directly (3):
- OSR2 (odd-skipped related transciption factor 2): involved in, IBA
- ACVR2B (activin A receptor type 2B): involved in, IBA
- OSR1 (odd-skipped related transcription factor 1): involved in, IBA

Genes annotated directly: involved in, IEA (6):
GLI2, CHRD, SHH, MFNG, RFNG, LFNG

Genes annotated directly: involved in, IBA; IEA (5):
APC, TBX5, APC2, CRAMP1, SMO

Further genes annotated to more specific terms (148):
MEIS1 BCOR HOXC5 HOXA5 TBXT PKD2 HOXB3 TTC8 HES3 CELSR2 GREM1 HOXA9 C1QA WNT2B SIX3 RIPPLY1 NRP2 HOXA6 STC1 CRIPTO SMAD2 NOTCH1 HOXB7 HOXB5 CRB2
HOXC4 NKX3-1 HOXD3 DNAAF1 TDRKH NOTCH2 IRX3 COBL ODAD4 TLL2 ERBB4 HOXA4 NPHP3 HOXB9 HEYL SIX2 HOXA7 CNOT3 KRIT1 ASB2 DNAAF4 HOXD4 GATA4 TAF10 MESP1
WNT11 HOXC6 LOC609557 DNAAF19 LHX1 LOC119868745 PAX8 HES2 SMAD6 DVL1 DNAAF11 LEFTY1 CITED2 CDX2 TBX2 FBXL15 NEUROG1 HOXA3 DOP1B PCSK5 TDRD6 ASCL1 BHLHE40 DNAI1 LOC490387
TBX20 DDIT3 TDRD1 CER1 DLL4 HES6 ENG MEIS2 HELT HOXB6 IHH ACVR1 ATP6AP2 DSP ENKUR CCDC40 OOEP CCDC39 ARL13B NOG TDRD5 DAW1 HES7 MESP2 PRICKLE1
A0A8I3NJS9 C3 MMP21 A0A8I3NZU7 SEMA3F RIPPLY3 HOXD9 CFAP53 CDX1 TDRD7 DAND5 PIERCE2 FOXB1 BMP1 SFRP1 HOXB4 BHLHE41 TMEM107 OFD1 NEK8 FOXH1 TIFAB FGF8 AIDA TBX18
PLD6 TIGD5 WDR77 WNT1 LOC609612 SEMA3C TGFBR2 CFAP52 NBL1 ISL1 BMP4 BMPR1A WNT5A CDX4 TASOR HEY2 MTF2 HES5 FZD5 FOXJ1 FOXC2 DVL2 LOC111092907

Identifier: GO:0007389
Parent terms: is a multicellular organismal process; part of multicellular organism development
Child terms with annotated genes: regionalization (138); segment specification (6); axis specification (38); specification of symmetry (45); embryonic pattern specification (31); cell fate commitment involved in pattern specification (2); neural plate pattern specification (2); specification of axis polarity (1); pattern specification involved in metanephros development (1)
